Organism: Mus musculus
Source: Mouse Genome Informatics, Mammalian Phenotype annotations of single-gene genotypes

Genes whose perturbation gives this phenotype (34):
- Cimap2 (ciliary microtubule associated protein 2): Cimap2<Retro>/Cimap2<Retro> PMID:25883318
- Inpp5d (inositol polyphosphate-5-phosphatase D): Inpp5d<m5Btlr>/Inpp5d<m5Btlr>
- Cd3e (CD3 antigen, epsilon polypeptide): Cd3e<m2Btlr>/Cd3e<m2Btlr>
- Stk4 (serine/threonine kinase 4): Stk4<m2Btlr>/Stk4<m2Btlr>
- Pnp (purine-nucleoside phosphorylase): Pnp<m2Btlr>/Pnp<m2Btlr>
- Ctsl (cathepsin L): Ctsl<m1Btlr>/Ctsl<m1Btlr>
- Gk5 (glycerol kinase 5): Gk5<m5Btlr>/Gk5<m5Btlr>
- Atm (ataxia telangiectasia mutated): Atm<m2Btlr>/Atm<m2Btlr>; Atm<m6Btlr>/Atm<m6Btlr>
- Dock2 (dedicator of cyto-kinesis 2): Dock2<m11Btlr>/Dock2<m11Btlr>; Dock2<m15Btlr>/Dock2<m15Btlr>
- Rag1 (recombination activating 1): Rag1<m4Btlr>/Rag1<m4Btlr>; Rag1<m3Btlr>/Rag1<m3Btlr>
- Zbtb1 (zinc finger and BTB domain containing 1): Zbtb1<m2Btlr>/Zbtb1<m2Btlr>
- Themis (thymocyte selection associated): Themis<m3Btlr>/Themis<m3Btlr>; Themis<m5Btlr>/Themis<m5Btlr>
- Fgl1 (fibrinogen-like protein 1): Fgl1<tm1b(EUCOMM)Hmgu>/Fgl1<tm1b(EUCOMM)Hmgu> PMID:30580966
- Zap70 (zeta-chain (TCR) associated protein kinase): Zap70<m5Btlr>/Zap70<m5Btlr>; Zap70<m6Btlr>/Zap70<m6Btlr>; Zap70<m7Btlr>/Zap70<m7Btlr>; 1 more
- Rasgrp1 (RAS guanyl releasing protein 1): Rasgrp1<m2Btlr>/Rasgrp1<m2Btlr>; Rasgrp1<m3Btlr>/Rasgrp1<m3Btlr>
- Nup210 (nucleoporin 210): Nup210<tm1b(EUCOMM)Hmgu>/Nup210<tm1b(EUCOMM)Hmgu> PMID:30323813
- Itk (IL2 inducible T cell kinase): Itk<m2Btlr>/Itk<m2Btlr>
- Nfkb1 (nuclear factor of kappa light polypeptide gene enhancer in B cells 1, p105): Nfkb1<M3Btlr>/Nfkb1<M3Btlr>; Nfkb1<M3Btlr>/Nfkb1<+>; Nfkb1<m2Btlr>/Nfkb1<m2Btlr>
- Rac2 (Rac family small GTPase 2): Rac2<M4Btlr>/Rac2<M4Btlr>; Rac2<M4Btlr>/Rac2<+>
- Diaph1 (diaphanous related formin 1): Diaph1<m3Btlr>/Diaph1<m3Btlr>; Diaph1<M1Btlr>/Diaph1<M1Btlr>; Diaph1<M1Btlr>/Diaph1<+>
- Lmbr1l (limb region 1 like): Lmbr1l<m1Btlr>/Lmbr1l<m1Btlr> PMID:31073040
- Ptpn6 (protein tyrosine phosphatase, non-receptor type 6): Ptpn6<m4Btlr>/Ptpn6<m4Btlr>; Ptpn6<M5Btlr>/Ptpn6<M5Btlr>
- Lig4 (ligase IV, DNA, ATP-dependent): Lig4<m1Btlr>/Lig4<m1Btlr>
- Vav1 (vav guanine nucleotide exchange factor 1): Vav1<m1Btlr>/Vav1<m1Btlr>; Vav1<M4Btlr>/Vav1<M4Btlr>
- Cd8b1 (CD8 subunit beta 1): Cd8b1<m2Btlr>/Cd8b1<m2Btlr>
- Ppp3cb (protein phosphatase 3, catalytic subunit, beta isoform): Ppp3cb<M3Btlr>/Ppp3cb<M3Btlr>; Ppp3cb<M4Btlr>/Ppp3cb<M4Btlr>; Ppp3cb<M4Btlr>/Ppp3cb<+>
- Dicer1 (dicer 1, ribonuclease type III): Dicer1<m1Btlr>/Dicer1<m1Btlr>
- Snrnp40 (small nuclear ribonucleoprotein 40 (U5)): Snrnp40<em1Btlr>/Snrnp40<swp> PMID:31427773
- Dock8 (dedicator of cytokinesis 8): Dock8<m4Btlr>/Dock8<m4Btlr>
- Ptprc (protein tyrosine phosphatase receptor type C): Ptprc<m7Btlr>/Ptprc<m7Btlr>; Ptprc<M8Btlr>/Ptprc<M8Btlr>
- Prkdc (protein kinase, DNA activated, catalytic polypeptide): Prkdc<m12Btlr>/Prkdc<m12Btlr>; Prkdc<m18Btlr>/Prkdc<m18Btlr>; Prkdc<m19Btlr>/Prkdc<m19Btlr>
- Dclre1c (DNA cross-link repair 1C): Dclre1c<M2Btlr>/Dclre1c<M2Btlr>
- Tap2 (transporter 2, ATP-binding cassette, sub-family B (MDR/TAP)): Tap2<m3Btlr>/Tap2<m3Btlr>
- Ikzf1 (IKAROS family zinc finger 1): Ikzf1<m1Btlr>/Ikzf1<m1Btlr>; Ikzf1<m2Btlr>/Ikzf1<m2Btlr>

Phenotype: increased central memory CD8-positive, alpha-beta T cell number
increased number of CD8-positive, alpha beta memory T cells with the phenotype CCR7-positive, CD127-positive, CD45RO-positive, and CD25-negative
Identifier: MP:0010847
Synonyms: increased central CD8-positive, alpha-beta memory T cell number; increased central CD8-positive, alpha-beta memory T lymphocyte number; increased central CD8-positive, alpha-beta memory T-cell number; increased central CD8-positive, alpha-beta memory T-lymphocyte number; increased central memory CD8 positive, alpha-beta T cell number; increased central memory CD8-positive, alpha-beta T lymphocyte number
Parent terms: is a increased CD8-positive, alpha-beta memory T cell number; is a abnormal central memory CD8-positive, alpha-beta T cell number
